Set: PMC11360076__F4
Species: Homo sapiens
Database: Harmonizome dataset PFOCR Pathway Figure Associations 2024
Description: Protein–protein interaction map of the upstream regulators that significantly altered after the exposure to V (Pathway Figure Optical Character Recognition, )
Study: PMC11360076
Link: https://pfocr.wikipathways.org/figures/PMC11360076__F4.html
Set type: pathway
Association: protein-pathway associations extracted from figures in published literature
Measurement: association by literature curation

Genes (64):
- ADAM10 (ADAM metallopeptidase domain 10)
- ADORA2A (adenosine A2a receptor)
- ALDH2 (aldehyde dehydrogenase 2 family member)
- ALDH3A2 (aldehyde dehydrogenase 3 family member A2)
- ARNT (aryl hydrocarbon receptor nuclear translocator)
- ARNT2 (aryl hydrocarbon receptor nuclear translocator 2)
- ATF4 (activating transcription factor 4)
- CD3D (CD3 delta subunit of T-cell receptor complex)
- CGA (glycoprotein hormones, alpha polypeptide)
- CHTOP (chromatin target of PRMT1)
- CLPP (caseinolytic mitochondrial matrix peptidase proteolytic subunit)
- COL18A1 (collagen type XVIII alpha 1 chain)
- CUL4B (cullin 4B)
- CYP27B1 (cytochrome P450 family 27 subfamily B member 1)
- DCX (doublecortin)
- EP400 (E1A binding protein p400)
- FMR1 (fragile X messenger ribonucleoprotein 1)
- FOS (Fos proto-oncogene, AP-1 transcription factor subunit)
- FUS (FUS DNA/RNA binding protein)
- GSR (glutathione-disulfide reductase)
- GSTA1 (glutathione S-transferase alpha 1)
- HELLS (helicase, lymphoid specific)
- HNF4A (hepatocyte nuclear factor 4 alpha)
- HSF2 (heat shock transcription factor 2)
- HTT (huntingtin)
- IL15 (interleukin 15)
- LARP1 (La ribonucleoprotein 1, translational regulator)
- LDLRAP1 (low density lipoprotein receptor adaptor protein 1)
- MAP2K5 (mitogen-activated protein kinase kinase 5)
- MAP3K12 (mitogen-activated protein kinase kinase kinase 12)
- MLXIPL (MLX interacting protein like)
- MYCN (MYCN proto-oncogene, bHLH transcription factor)
- MYO1B (myosin IB)
- NRAS (NRAS proto-oncogene, GTPase)
- NUP133 (nucleoporin 133)
- OVOL2 (ovo like zinc finger 2)
- PIK3R1 (phosphoinositide-3-kinase regulatory subunit 1)
- PLAUR (plasminogen activator, urokinase receptor)
- PRAME (PRAME nuclear receptor transcriptional regulator)
- PRL (prolactin)
- PTEN (phosphatase and tensin homolog)
- RAD51 (RAD51 recombinase)
- RBM47 (RNA binding motif protein 47)
- RCN3 (reticulocalbin 3)
- RGS2 (regulator of G protein signaling 2)
- RNF5 (ring finger protein 5)
- SCAP (SREBF chaperone)
- SELENOW (selenoprotein W)
- SELL (selectin L)
- SGPP2 (sphingosine-1-phosphate phosphatase 2)
- SLC2A3 (solute carrier family 2 member 3)
- SPNS2 (SPNS lysolipid transporter 2, sphingosine-1-phosphate)
- STAT4 (signal transducer and activator of transcription 4)
- STK11 (serine/threonine kinase 11)
- TPP2 (tripeptidyl peptidase 2)
- TRAF7 (TNF receptor associated factor 7)
- TRAPPC1 (trafficking protein particle complex subunit 1)
- TRIM2 (tripartite motif containing 2)
- TSPO (translocator protein)
- UBA1 (ubiquitin like modifier activating enzyme 1)
- UCP1 (uncoupling protein 1)
- WTAP (WT1 associated protein)
- XBP1 (X-box binding protein 1)
- ZFHX3 (zinc finger homeobox 3)
